# ZNF148 (zinc finger protein 148)

Organism: Homo sapiens
Source: ChEA3 tissue library, all tissues
Content: genes co-expressed with the factor in samples of this tissue

Co-expressed genes (300):
BLTP1, CEP350, MBNL1, ARHGAP5, BIRC6, VPS13C, ERBIN, PIK3CA, ZNF292, RP11-20L24.1, REV3L, UBR1, VCPIP1, SNX13, MED13, BTNL2, RNF103, DIP2B, PRPH2, OSBPL8, GMCL2, TRIP11, N4BP2L2, TATDN2P1, KANSL1L,
RP11-533K11.1, PCMTD1, MTM1, KIDINS220, WASHC4, FER, TTC14, BLTP3B, AP000769.1, NEXMIF, CCDC126, USP33, ZNF644, NF1, LRP6, FRS2, XPR1, PLCB1, ANKRD12, ZNF800, LIN7C, KLHL13, KMT5B, HERC1, MYCBP2,
LPGAT1, VPS13B, ATF7IP, ANKRD36, PDS5B, SMCHD1, ATM, HCFC2, EDEM3, PANK3, MGA, ZNF91, SACS, DST, TET2, ZNF204P, AKAP9, ATR, ZBED6, GUCY1A1, HELZ, ATRX, XRN1, SBNO1, MKLN1,
RELCH, KDM5A, LCORL, FOXN2, NIN, ATP11B, HDX, DDX6, HDAC9, SCAF11, BRD10, CHD9, TAAR5, GIPC2, PPP6R3, KRT18P31, KMT2C, STXBP3, SYNE2, AC124914.3, APAF1, DMXL1, WDFY3, RNF169, CUL5,
LNPEP, RP11-212D19.5, NEK1, TIGD1, AMER2, ZYG11B, RAPGEF6, USP34, KLHL28, TUT7, USP38, TNRC6B, KMT2E, EPYC, ZBTB41, APPL1, ZSWIM6, GOLGB1, MBD5, ITCH, MACF1, PLCG2, TAOK1, MAP3K2, RESF1,
TRIM75, MDM4, CHUK, UBA6, CEP170, BDP1, CREBRF, ULK4, VPS8, PCM1, CPEB4, NBEA, UTRN, USP25, USP47, PCNX4, USP15, BAZ2B, ZC3H6, KLRA1P, BMPR2, SEC24B, CTDSPL2, ETFRF1, JAK1,
FNDC3A, PCNX1, B3GALNT1, SERINC1, TAX1BP1, SP3, PPIL4, RB1CC1, CDK14, ASB7, PHF20L1, ZBTB20, TMCC1, CREB1, ATOSA, APC, CLIP1, DOK6, LCOR, NLGN1, UBR3, DYRK2, AKR1B15, DICER1, BACH1,
ZBTB38, ZNF460, CALM2, TOGARAM1, AKT3, MORC3, DNAJC13, SCLT1, ZEB2, GPATCH2L, FNTA, AL109923.1, PLCXD2, CEP97, BTBD7, ATAD2B, RO60, MED13L, ZNF791, JMJD1C, FRY, IMPACT, ANKRD36B, ZNF124, DPYSL2,
PMS2, GSK3B, RPSAP51, MTSS1, TASOR, TCF4, RSPRY1, ZC3H12C, AC069063.2, RP11-437B10.1, RLIM, VPS41, BOD1L1, ZNF451, SLC41A2, RP11-455G16.1, PPM1A, STK4, MIB1, WDR7, C9orf72, TBC1D32, SMAD5, AKAP13, ZNF407,
CTAGE6, FOXG1, RP11-454H13.1, CLOCK, SLK, GPBP1, ELF2, CCDC170, ROCK1, CCDC15, PCGF5, MTRNR2L12, IPO8P1, SAMD9, ZNF24, OXR1, UBR2, RALGAPA1, VEZT, HLTF, UBN2, ZBTB37, RPAP2, TNKS2, SLC4A5,
RP5-1021I20.4, UBE2D4, PAPOLA, BNIP3P27, TMEM154, UTY, LARP1B, CPLANE1, AFF4, NIPBL, SPATA31D3, RP11-460G11.2, BNIP3L, CFAP69, AL023806.1, STXBP5, GVINP1, CHRNA2, LRRK2, SENP6, RP11-221H10.2, CPEB3, H2AZP4, ZBTB44, TXNDC16,
CSRNP3, ZXDA, STAG1, KDM4C, NR3C1, GPR183, RP11-214J9.1, DUSP19, LYST, RICTOR, USP37, MSL2, SRPK2, OGA, NOTCH2NLA, SAMD12, ZHX1, PDCD4, RP11-124L9.1, LRRC1, GOLGA2P8, ERCC6L2, GAGE12B, TAS2R14, EPS15
